Phenotype: increased susceptibility to age-related retinal degeneration
Species: Mus musculus
Database: Mouse Genome Informatics, Mammalian Phenotype annotations of single-gene genotypes
Description: more likely than normal to develop retinal degeneration that is progressive with age
Identifier: MP:0031606
Synonyms: decreased resistance to age-related retinal degeneration; reduced resistance to age-related retinal degeneration
Parent terms: is a abnormal susceptibility to age-related retinal degeneration

Genes whose perturbation gives this phenotype (53):
- Tmem218 (transmembrane protein 218): Tmem218<Gt(OST40451)Lex>/Tmem218<Gt(OST40451)Lex> PMID:25161209
- Atf6 (activating transcription factor 6): Atf6<tm1.1Rjk>/Atf6<tm1.1Rjk> PMID:26029869
- Unc119 (unc-119 lipid binding chaperone): Unc119<tm1Gina>/Unc119<tm1Gina> PMID:17174953
- Cln8 (CLN8 transmembrane ER and ERGIC protein): Cln8<mnd>/Cln8<mnd> PMID:8282051
- Adam9 (ADAM metallopeptidase domain 9): Adam9<tm1Bbl>/Adam9<tm1Bbl> PMID:19409519
- Alms1 (ALMS1, centrosome and basal body associated): Alms1<tvrm102>/Alms1<tvrm102> PMID:28859131
- Bbs2 (Bardet-Biedl syndrome 2): Bbs2<tm1Vcs>/Bbs2<tm1Vcs> PMID:15539463
- Rorb (RAR-related orphan receptor beta): Rorb<hstp>/Rorb<hstp>
- Nmnat1 (nicotinamide nucleotide adenylyltransferase 1): Nmnat1<imh>/Nmnat1<imh> PMID:27207593
- Rp2 (retinitis pigmentosa 2 homolog): Rp2<Gt(EUCJ0183f04)Hmgu>/Y PMID:25422369; Rp2<Gt(EUCJ0183f04)Hmgu>/Rp2<Gt(EUCJ0183f04)Hmgu> PMID:25422369
- Cerkl (ceramide kinase-like): Cerkl<em1Gmar>/Cerkl<tm1.1Geno> PMID:32658961
- Ccr2 (C-C motif chemokine receptor 2): Ccr2<tm1Mae>/Ccr2<tm1Mae> PMID:14566334
- Gnat1 (G protein subunit alpha transducin 1): Gnat1<tm1Clma>/Gnat1<tm1Clma> PMID:11095744
- Nr2e1 (nuclear receptor subfamily 2, group E, member 1): Nr2e1<tm1Rtyu>/Nr2e1<tm1Rtyu> PMID:10706625
- Tub (TUB bipartite transcription factor): Tub<tub>/Tub<tub> PMID:7479945
- Mkks (McKusick-Kaufman syndrome): Mkks<tm1Vcs>/Mkks<tm1Vcs> PMID:15772095; Mkks<Gt(OST367255)Lex>/Mkks<Gt(OST367255)Lex> PMID:16170314
- Aifm1 (apoptosis-inducing factor, mitochondrion-associated 1): Aifm1<Hq>/Aifm1<Hq> PMID:12353028; Aifm1<Hq>/Y PMID:12353028
- Lztfl1 (leucine zipper transcription factor-like 1): Lztfl1<tm1e(KOMP)Wtsi>/Lztfl1<tm1e(KOMP)Wtsi> PMID:26216965
- Fscn2 (fascin actin-bundling protein 2): Fscn2<tm1Sykk>/Fscn2<tm1Sykk> PMID:16043865; Fscn2<tm1Sykk>/Fscn2<+> PMID:16043865; Fscn2<tm2Sykk>/Fscn2<tm2Sykk> PMID:16043865; 1 more
- Lrp5 (low density lipoprotein receptor-related protein 5): Lrp5<tm1Dgen>/Lrp5<tm1Dgen>
- Bbs4 (Bardet-Biedl syndrome 4): Bbs4<tm1Vcs>/Bbs4<tm1Vcs> PMID:15173597
- C3ar1 (complement component 3a receptor 1): C3ar1<tm1Cge>/C3ar1<tm1Cge> PMID:23074214
- Rpe65 (retinal pigment epithelium 65): Rpe65<rd12>/Rpe65<rd12>
- Fam161a (family with sequence similarity 161, member A): Fam161a<Gt(462E7)Cmhd>/Fam161a<Gt(462E7)Cmhd> PMID:24833722
- Clcn2 (chloride channel, voltage-sensitive 2): Clcn2<nmf240>/Clcn2<nmf240> PMID:20071672
- Sirt6 (sirtuin 6): Sirt6<tm1Fwa>/Sirt6<tm1Fwa> PMID:28448551
- Clcn3 (chloride channel, voltage-sensitive 3): Clcn3<tm1Lamb>/Clcn3<tm1Lamb> PMID:12470859; Clcn3<tm1Tjj>/Clcn3<tm1Tjj> PMID:11182090
- Rpgrip1 (retinitis pigmentosa GTPase regulator interacting protein 1): Rpgrip1<tvrm111>/Rpgrip1<tvrm111> PMID:28859131
- Mitf (melanogenesis associated transcription factor): Mitf<Mi-b>/Mitf<Mi-b> PMID:8947051
- Ttpa (tocopherol (alpha) transfer protein): Ttpa<tm1Hsz>/Ttpa<tm1Hsz> PMID:11752462
- Rho (rhodopsin): Rho<tm1Jlem>/Rho<tm1Jlem> PMID:9892703; Rho<tm1Phm>/Rho<tm1Phm> PMID:9020854
- Bsg (basigin): Bsg<tm1Tmu>/Bsg<tm1Tmu> PMID:10967074
- Cdhr1 (cadherin-related family member 1): Cdhr1<tm1Nat>/Cdhr1<tm1Nat> PMID:11738025
- Pin1 (peptidyl-prolyl cis/trans isomerase, NIMA-interacting 1): Pin1<tm1Tuc>/Pin1<tm1Tuc> PMID:11805292
- Tulp1 (TUB like protein 1): Tulp1<tm1Pjn>/Tulp1<tm1Pjn> PMID:10607826; Tulp1<rd18>/Tulp1<rd18>
- Rp1 (retinitis pigmentosa 1 (human)): Rp1<tm1Eap>/Rp1<tm1Eap> PMID:14507858
- Prph2 (peripherin 2): Prph2<Rd2>/Prph2<Rd2> PMID:705766; Prph2<tm1Nmc>/Prph2<+> PMID:11978760; Prph2<tm1Nmc>/Prph2<tm1Nmc> PMID:11978760; 2 more
- C1qtnf5 (C1q and tumor necrosis factor related protein 5): C1qtnf5<tm1.1Itl>/C1qtnf5<+> PMID:21349921
- Rab28 (RAB28, member RAS oncogene family): Rab28<tm1d(EUCOMM)Hmgu>/Rab28<tm1d(EUCOMM)Hmgu> PMID:30228185; Rab28<tm1d(EUCOMM)Wtsi>/Rab28<tm1d(EUCOMM)Wtsi> PMID:30228185
- Pde6b (phosphodiesterase 6B, cGMP, rod receptor, beta polypeptide): Pde6b<atrd1>/Pde6b<atrd1> PMID:11929848; Pde6b<atrd2>/Pde6b<atrd2> PMID:11929848; Pde6b<rd10>/Pde6b<rd10> PMID:17213800
- Cyp4v3 (cytochrome P450, family 4, subfamily v, polypeptide 3): Cyp4v3<em1Xsu>/Cyp4v3<em1Xsu> PMID:35230417
- Cln6 (ceroid-lipofuscinosis, neuronal 6): Cln6<nclf>/Cln6<nclf> PMID:9600738
- Gt(ROSA)26Sor (gene trap ROSA 26, Philippe Soriano): Gt(ROSA)26Sor<tm1(DTA)Riet>/Gt(ROSA)26Sor<tm1(DTA)Riet> PMID:16791847
- Idh3a (isocitrate dehydrogenase 3 (NAD+) alpha): Idh3a<mpc201H>/Idh3a<mpc201H> PMID:27534441; Idh3a<mpc201H>/Idh3a<mpc201H> PMID:30478029; Idh3a<mpc201H>/Idh3a<em1Jkn> PMID:30478029
- Uchl3 (ubiquitin carboxyl-terminal esterase L3 (ubiquitin thiolesterase)): Uchl3<tm1Tilg>/Uchl3<tm1Tilg> PMID:16816367
- Slc6a6 (solute carrier family 6 (neurotransmitter transporter, taurine), member 6): Slc6a6<tm1Dhau>/Slc6a6<tm1Dhau> PMID:11772953
- Slc24a1 (solute carrier family 24 (sodium/potassium/calcium exchanger), member 1): Slc24a1<tm1Xen>/Slc24a1<tm1Xen> PMID:26246500
- Cd46 (CD46 antigen, complement regulatory protein): Cd46<tm1Atk>/Cd46<tm1Atk> PMID:27295359
- Aipl1 (aryl hydrocarbon receptor-interacting protein-like 1): Aipl1<tm1Tili>/Aipl1<tm1Tili> PMID:15365173
- Pank2 (pantothenate kinase 2): Pank2<tm1Jgt>/Pank2<tm1Jgt> PMID:15525657
- Cep290 (centrosomal protein 290): Cep290<Gt(CC0582)Wtsi>/Cep290<Gt(CC0582)Wtsi> PMID:24946806
- Ccl2 (C-C motif chemokine ligand 2): Ccl2<tm1Rol>/Ccl2<tm1Rol> PMID:14566334
- Ap1g1 (adaptor protein complex AP-1, gamma 1 subunit): Ap1g1<fgt>/Ap1g1<fgt> PMID:27090238
